# lansoprazole pharmacokinetics pathway

Organism: Homo sapiens
Source: Rat Genome Database Pathway Ontology annotations
Evidence codes: EXP inferred from experiment

The pathway of processing - absorption, distribution, metabolism or elimination - of lansoprazole, a compound in the class of proton pump inhibitors pharmacologically related to omeprazole. Genetic variations can result in changes in the availability of the drug.

Genes annotated directly (2):
- ATP4B (ATPase H+/K+ transporting subunit beta): EXP from SMPDB
- ATP4A (ATPase H+/K+ transporting subunit alpha): EXP from SMPDB

Identifier: PW:0001964
Parent terms: is a lansoprazole drug pathway
